Organism: Rattus norvegicus
Source: Gene Ontology annotations
Aspect: biological process
Evidence codes: IEA electronic annotation; IEP expression pattern; ISO sequence orthology; ISS sequence or structural similarity

Genes annotated directly (3):
- Isl1 (ISL LIM homeobox 1): acts upstream of or within, ISO
- Rbm10 (RNA binding motif protein 10): involved in, IEP PMID:24178303
- Rest (RE1-silencing transcription factor): involved in, ISS; ISO

Genes annotated directly: involved in, IEA; ISO (4):
Srf, Tbxt, Tbx2, Notch1

Genes annotated directly: involved in, ISO (4):
- Grem1 (gremlin 1, DAN family BMP antagonist)
- Myocd (myocardin)
- Nrg1 (neuregulin 1)
- Rbpj (recombination signal binding protein for immunoglobulin kappa J region)

GO term: cardiac muscle cell myoblast differentiation
The process in which a relatively unspecialized cell acquires specialized features of a cardiac myoblast. A cardiac myoblast is a precursor cell that has been committed to a cardiac muscle cell fate but retains the ability to divide and proliferate throughout life.
Identifier: GO:0060379
Synonyms: myocardial precursor cell differentiation
Parent terms: is a cardioblast differentiation; is a myoblast differentiation
